Organism: Homo sapiens
Source: Probes & Drugs

Targets (49):
- ABCC4 (ATP binding cassette subfamily C member 4 (PEL blood group)): cellular pActivity 5.13
- ALDH1A1 (aldehyde dehydrogenase 1 family member A1): biochemical pActivity 4.85
- ALOX15 (arachidonate 15-lipoxygenase): biochemical pActivity 4.4
- BLM (BLM RecQ like helicase): biochemical pActivity 4.45
- CHEK1 (checkpoint kinase 1): cellular pActivity 8.68
- CYP1A2 (cytochrome P450 family 1 subfamily A member 2): biochemical pActivity 5.7
- CYP2C19 (cytochrome P450 family 2 subfamily C member 19): biochemical pActivity 4.7
- CYP3A4 (cytochrome P450 family 3 subfamily A member 4): biochemical pActivity 5.2
- GAA (alpha glucosidase): biochemical pActivity 4.5
- GLA (galactosidase alpha): biochemical pActivity 5.45
- GMNN (geminin DNA replication inhibitor): biochemical pActivity 6.5
- HBB (hemoglobin subunit beta): biochemical pActivity 7.15
- HDAC1 (histone deacetylase 1): biochemical pActivity 7.3
- HDAC10 (histone deacetylase 10): biochemical pActivity 7.3
- HDAC11 (histone deacetylase 11): biochemical pActivity 7.3
- HDAC2 (histone deacetylase 2): biochemical pActivity 7.3
- HDAC3 (histone deacetylase 3): biochemical pActivity 7.3
- HDAC4 (histone deacetylase 4): biochemical pActivity 7.3
- HDAC5 (histone deacetylase 5): biochemical pActivity 7.3
- HDAC6 (histone deacetylase 6): biochemical pActivity 7.3
- HDAC7 (histone deacetylase 7): biochemical pActivity 7.3
- HDAC8 (histone deacetylase 8): biochemical pActivity 7.3
- HDAC9 (histone deacetylase 9): biochemical pActivity 7.3
- HIF1A (hypoxia inducible factor 1 subunit alpha): biochemical pActivity 7.0
- HNRNPA1 (heterogeneous nuclear ribonucleoprotein A1): biochemical pActivity 7.08
- HPGD (15-hydroxyprostaglandin dehydrogenase): biochemical pActivity 5.25
- HSD17B10 (hydroxysteroid 17-beta dehydrogenase 10): biochemical pActivity 5.25
- HTR2B (5-hydroxytryptamine receptor 2B): cellular pActivity 6.11
- HTT (huntingtin): biochemical pActivity 5.25
- IMPA1 (inositol monophosphatase 1): biochemical pActivity 6.5
- KDM4E (lysine demethylase 4E): biochemical pActivity 5.4
- LEF: biochemical pActivity 4.9
- LMJF_04_0060: biochemical pActivity 6.17
- LMNA (lamin A/C): biochemical pActivity 7.8
- MTOR (mechanistic target of rapamycin kinase): cellular pActivity 7.16
- NFKB1 (nuclear factor kappa B subunit 1): biochemical pActivity 5.35
- PMP22 (peripheral myelin protein 22): biochemical pActivity 6.62
- RORC (RAR related orphan receptor C): biochemical pActivity 6.35
- RXFP1 (relaxin family peptide receptor 1): biochemical pActivity 4.9
- SSTR1 (somatostatin receptor 1): cellular pActivity 8.66
- SSTR2 (somatostatin receptor 2): cellular pActivity 8.66
- SSTR3 (somatostatin receptor 3): cellular pActivity 8.66
- SSTR4 (somatostatin receptor 4): cellular pActivity 8.66
- SSTR5 (somatostatin receptor 5): cellular pActivity 8.66
- THPO (thrombopoietin): biochemical pActivity 6.9
- TOP1 (DNA topoisomerase I): inhibitor; biochemical pActivity 6.16; cellular pActivity 5.4
- TOP3A (DNA topoisomerase III alpha): biochemical pActivity 4.77
- TP53 (tumor protein p53): biochemical pActivity 6.7
- TSHR (thyroid stimulating hormone receptor): biochemical pActivity 4.4

Compound: CAMPTOTHECIN
